# Minimal Hepatic Encephalopathy

Organism: Homo sapiens
Source: Harmonizome dataset DisGeNET Gene-Disease Associations
Set type: disease
Association: gene-disease associations curated from genetic association studies
Measurement: genetic association by data aggregation from genome-wide association and other genetic association studies

Genes (31):
AKT1, ALB, BDNF, CAMK4, CD69, CHAT, CHRM1, CREB1, CX3CL1, DLG4, FBLIM1, FZD2, GLUL, GOPC, GRIN2B, IGF1, IL15, IL6, JAK2, NR4A3, OSCP1, PIK3CA, PIK3CB, PIK3CD, PIK3CG,
PTEN, SLC1A2, STAT3, TAAR1, TNF, WNT5A

Link: https://www.disgenet.org/browser/0/1/0/C3888788
